Organism: Saccharomyces cerevisiae
Source: YeastEnrichr library PPI Hubs BioGRID 2018
Set type: interaction partners of the named gene

Genes (91):
- NPL3 (mRNA-binding protein NPL3)
- RAD52 (recombinase RAD52)
- RPS9B (40S ribosomal protein uS4 RPS9B)
- RFA2 (Rfa2p)
- NOP53 (Nop53p)
- TSR1 (small subunit rRNA maturation protein TSR1)
- BRE5 (Bre5p)
- STE20 (mitogen-activated protein kinase kinase kinase kinase STE20)
- STM1 (Stm1p)
- BRX1 (ribosome biogenesis protein BRX1)
- LSP1 (lipid-binding protein LSP1)
- RPL10 (60S ribosomal protein uL16 RPL10)
- RPC82 (DNA-directed RNA polymerase III subunit C82)
- SLF1 (Slf1p)
- DHH1 (DExD/H-box ATP-dependent RNA helicase DHH1)
- MCY1 (putative cysteine synthase)
- ABF2 (DNA-binding protein ABF2)
- MGM101 (Mgm101p)
- SLM1 (phosphatidylinositol 4,5-bisphosphate-binding protein)
- SAS10 (rRNA-processing protein SAS10)
- HTA2 (histone H2A)
- RPS26B (40S ribosomal protein eS26 RPS26B)
- SPC110 (Spc110p)
- RVS161 (amphiphysin-like protein RVS161)
- GCD6 (translation initiation factor eIF2B catalytic subunit epsilon)
- SAP190 (Sap190p)
- GCN1 (Gcn1p)
- XRN1 (chromatin-binding exonuclease XRN1)
- CLA4 (serine/threonine protein kinase CLA4)
- BUD3 (Bud3p)
- EBP2 (Ebp2p)
- RPC19 (DNA-directed RNA polymerase core subunit RPC19)
- SPT5 (transcription elongation factor SPT5)
- SBP1 (Sbp1p)
- CBC2 (nuclear cap-binding protein subunit CBC2)
- LSM12 (Lsm12p)
- RAD6 (E2 ubiquitin-conjugating protein RAD6)
- RPF2 (rRNA-binding ribosome biosynthesis protein RPF2)
- TMA46 (translation machinery-associated protein TMA46)
- HTB2 (histone H2B)
- HSP26 (chaperone protein HSP26)
- INP52 (phosphatidylinositol-3-/phosphoinositide 5-phosphatase INP52)
- CCR4 (CCR4-NOT core exoribonuclease subunit CCR4)
- HCA4 (RNA-dependent ATPase HCA4)
- HRB1 (mRNA-binding protein)
- NUG1 (RNA-binding GTPase NUG1)
- AIM23 (Aim23p)
- KRI1 (Kri1p)
- NOP12 (rRNA-processing protein NOP12)
- MIH1 (putative tyrosine protein phosphatase MIH1)
- RIM1 (Rim1p)
- STO1 (Sto1p)
- DBP9 (ATP-dependent DNA/RNA helicase)
- NHP6A (high-mobility group nucleosome-binding protein)
- RRP5 (Rrp5p)
- HEK2 (Hek2p)
- NOP1 (rRNA methyltransferase NOP1)
- RSP5 (NEDD4 family E3 ubiquitin-protein ligase)
- PRK1 (serine/threonine protein kinase PRK1)
- PWP1 (rRNA-processing protein PWP1)
- SSC1 (Hsp70 family ATPase SSC1)
- IMD4 (IMP dehydrogenase IMD4)
- RPA49 (DNA-directed RNA polymerase I subunit RPA49)
- CRN1 (coronin)
- MTUS2
- GBP2 (single-stranded telomeric DNA-binding/mRNA-binding protein)
- BSP1 (Bsp1p)
- LOC1 (Loc1p)
- RFA1 (replication factor A subunit protein RFA1)
- IMP2 (endopeptidase catalytic subunit)
- YAR010C (gag protein)
- DSN1 (MIND complex subunit DSN1)
- HHO1 (histone H1)
- PUF3 (mRNA-binding protein PUF3)
- CBF5 (pseudouridine synthase CBF5)
- RVS167 (amphiphysin)
- SPB1 (27S pre-rRNA (guanosine2922-2'-O)-methyltransferase)
- TMA64 (Tma64p)
- NOP14 (snoRNA-binding rRNA-processing protein NOP14)
- NAB2 (mRNA-binding protein NAB2)
- RPO21 (DNA-directed RNA polymerase II core subunit RPO21)
- SGN1 (Sgn1p)
- GOLGA2
- BFR2 (rRNA-processing protein BFR2)
- RRS1 (ribosome biogenesis protein RRS1)
- ATG1 (serine/threonine protein kinase ATG1)
- HMO1 (Hmo1p)
- CMR1 (Cmr1p)
- BFR1 (Bfr1p)
- BUR2 (Bur2p)
- SSB2 (Hsp70 family ATPase SSB2)

Set: SGV1
